# folic acid catabolic process

Organism: Homo sapiens
Source: Gene Ontology annotations
Aspect: biological process
Evidence codes: IBA biological aspect of ancestor; IMP mutant phenotype

The chemical reactions and pathways resulting in the breakdown of folic acid, pteroylglutamic acid.

Genes annotated directly (1):
- MTHFS (methenyltetrahydrofolate synthetase): involved in, IMP PMID:12764149

Shown not to apply (1):
- PM20D2 (peptidase M20 domain containing 2): involved in, IBA

Identifier: GO:0046657
Synonyms: folate catabolic process; folate catabolism; folic acid breakdown; folic acid catabolism; folic acid degradation; vitamin B9 catabolic process
Parent terms: is a folic acid-containing compound catabolic process; is a water-soluble vitamin catabolic process; is a dicarboxylic acid catabolic process; is a folic acid metabolic process
